Disease: autosomal recessive chronic granulomatous disease 5
Species: Xenopus tropicalis
Database: Alliance of Genome Resources disease annotations
Description: A chronic granulomatous disease characterized by autosomal recessive inheritance that has material basis in mutation in the CYBC1 gene on chromosome 17q25.
Identifier: DOID:0070368
Synonyms: CGD5; chronic granulomatous disease due to CYBC1 deficiency
Parent terms: is a autosomal recessive disease; is a chronic granulomatous disease
Evidence codes: IEA electronic annotation

Associated genes (1):
- cybc1 (cytochrome b-245 chaperone 1): implicated via orthology, IEA based on CYBC1 (Hsa)
